Phenotype: abnormal sperm motility
Species: Mus musculus
Database: Mouse Genome Informatics, Mammalian Phenotype annotations of single-gene genotypes
Description: anomalies in the mobility of the spermatozoa
Identifier: MP:0002674
Parent terms: is a abnormal sperm physiology; is a abnormal cell motility
Child terms with annotated genes: asthenozoospermia (358); abnormal activated sperm motility (10); abnormal hyperactivated sperm motility (18); abnormal sperm progressive motility (92); increased sperm motility (3)
Further genes annotated only to more specific terms: 361

Genes whose perturbation gives this phenotype (43):
- 4930463O16Rik (RIKEN cDNA 4930463O16 gene): 4930463O16Rik<em1Bmpe>/4930463O16Rik<em1Bmpe> PMID:34277642
- Acrbp (proacrosin binding protein): Acrbp<tm1Tba>/Acrbp<tm1Tba> PMID:27303034
- Adam7 (a disintegrin and metallopeptidase domain 7): Adam7<tm1Tigm>/Adam7<tm1Tigm> PMID:26246218
- Adcy10 (adenylate cyclase 10): Adcy10<tm1Lex>/Adcy10<tm1Lex> PMID:16054031
- Ak9 (adenylate kinase 9): Ak9<em1Mdj>/Ak9<em1Mdj> PMID:38100419
- B4galt1 (UDP-Gal:betaGlcNAc beta 1,4- galactosyltransferase, polypeptide 1): B4galt1<tm1Shur>/B4galt1<tm1Shur> PMID:9374408
- Cabyr (calcium binding tyrosine phosphorylation regulated): Cabyr<em1Osb>/Cabyr<em1Osb> PMID:27802166
- Catsper1 (cation channel, sperm associated 1): Catsper1<tm1Clph>/Catsper1<tm1Clph> PMID:17227845
- Catsper2 (cation channel, sperm associated 2): Catsper2<tm1Gar>/Catsper2<tm1Gar> PMID:17227845
- Catsper3 (cation channel, sperm associated 3): Catsper3<tm1Clph>/Catsper3<tm1Clph> PMID:17227845; Catsper3<tm1Wyan>/Catsper3<tm1Wyan> PMID:17344468
- Catsper4 (cation channel, sperm associated 4): Catsper4<tm1Clph>/Catsper4<tm1Clph> PMID:17227845; Catsper4<tm1Wyan>/Catsper4<tm1Wyan> PMID:17344468
- Ccdc87 (coiled-coil domain containing 87): Ccdc87<tm1(KOMP)Vlcg>/Ccdc87<tm1(KOMP)Vlcg> PMID:29733332
- Celf3 (CUGBP, Elav-like family member 3): Celf3<tm1Ade>/Celf3<tm1Ade> PMID:17393433
- Cfap157 (cilia and flagella associated protein 157): Cfap157<tm1d(EUCOMM)Hmgu>/Cfap157<tm1d(EUCOMM)Hmgu> PMID:27965440; Cfap157<tm1b(EUCOMM)Hmgu>/Cfap157<tm1b(EUCOMM)Hmgu> PMID:27965440
- Cnbd2 (cyclic nucleotide binding domain containing 2): Cnbd2<tm1Dwac>/Cnbd2<tm1Dwac> PMID:24339785
- Crisp2 (cysteine-rich secretory protein 2): Crisp2<tm1a(KOMP)Mbp>/Crisp2<tm1a(KOMP)Mbp> PMID:30759213
- Csnk2a2 (casein kinase 2, alpha prime polypeptide): Csnk2a2<tm1Dcs>/Csnk2a2<tm1Dcs> PMID:10471512
- Cyct (cytochrome c, testis): Cyct<tm1Jlm>/Cyct<tm1Jlm> PMID:12101247
- Efcab9 (EF-hand calcium binding domain 9): Efcab9<em1Chng>/Efcab9<em1Chng> PMID:31056283
- Enkur (enkurin, TRPC channel interacting protein): Enkur<tm1Hmf>/Enkur<tm1Hmf> PMID:29733335
- Fkbp4 (FK506 binding protein 4): Fkbp4<tm1Shou>/Fkbp4<tm1Shou> PMID:17142810
- Fyn (Fyn proto-oncogene, Src family tyrosine kinase): Fyn<tm1Sor>/Fyn<tm1Sor> PMID:21918125
- Gk2 (glycerol kinase 2): Gk2<em#Juhu>/Gk2<em#Juhu> PMID:28852571; Gk2<em#Juhu>/Gk2<+> PMID:28852571
- Gpx4 (glutathione peroxidase 4): Gpx4<tm4Marc>/Gpx4<+> PMID:25922076
- Grid2 (glutamate receptor, ionotropic, delta 2): Grid2<ho-Jwg>/Grid2<ho-Jwg> PMID:1689261
- Gykl1 (glycerol kinase-like 1): Gykl1<em#Juhu>/Gykl1<em#Juhu> PMID:28852571; Gykl1<em#Juhu>/Gykl1<+> PMID:28852571
- Kcnj6 (potassium inwardly-rectifying channel, subfamily J, member 6): Kcnj6<wv>/Kcnj6<wv> PMID:7760215; Kcnj6<wv>/Kcnj6<+> PMID:7760215
- Nsun7 (NOL1/NOP2/Sun domain family, member 7): Nsun7<Ste5Jcs1>/Nsun7<Ste5Jcs1> PMID:17442852
- Prkaca (protein kinase, cAMP dependent, catalytic, alpha): Prkaca<tm4.1Gsm>/Prkaca<tm4.1Gsm> PMID:19074277
- Prm3 (protamine 3): Prm3<tm1Grz>/Prm3<tm1Grz> PMID:18256328
- repro19: repro19/repro19
- repro31: repro31/repro31
- repro33: repro33/repro33
- Rnase9 (ribonuclease, RNase A family, 9 (non-active)): Rnase9<tm1.1Xen>/Rnase9<tm1.1Xen> PMID:24719258
- Rnf133 (ring finger protein 133): Rnf133<em1Zuk>/Rnf133<em1Zuk> PMID:35831855
- Spag16 (sperm associated antigen 16): Spag16<tm1Jfs>/Spag16<+> PMID:15328412
- Spata33 (spermatogenesis associated 33): Spata33<em1Osb>/Spata33<em1Osb> PMID:34446558; Spata33<em2Osb>/Spata33<em2Osb> PMID:34446558
- Spmip10 (sperm microtubule inner protein 10): Spmip10<em1Osb>/Spmip10<em1Osb> PMID:34446558
- Sult1e1 (sulfotransferase family 1E, member 1): Sult1e1<tm1Song>/Sult1e1<tm1Song> PMID:11713234
- Tdrp (testis development related protein): Tdrp<tm1Xwa>/Tdrp<tm1Xwa> PMID:27069551
- Tsga10 (testis specific 10): Tsga10<em1Smoc>/Tsga10<+> PMID:32790169
- Usp2 (ubiquitin specific peptidase 2): Usp2<tm1.1Ssw>/Usp2<tm1.1Ssw> PMID:21543767
- Wnt7a (WNT family member 7A): Wnt7a<px-J>/Wnt7a<px-J>
